Organism: Homo sapiens
Source: Human Phenotype Ontology gene annotations

Genes with this phenotype in their diseases (1):
- MYT1L (myelin transcription factor 1 like): MYT1L-related developmental delay-intellectual disability-obesity syndrome (ORPHA:647799, very rare)

Further genes annotated to more specific terms (3):
- OTX2 (orthodenticle homeobox 2)
- ZRSR2 (zinc finger CCCH-type, RNA binding motif and serine/arginine rich 2)
- ROBO1 (roundabout guidance receptor 1)

Phenotype: Abnormal pituitary stalk morphology
A structural anomaly of the pituitary stalk, also known as the infundibulum or infundibular stalk, is the connection between the hypothalamus and the pituitary gland.
Identifier: HP:0034977
Parent terms: is a Abnormality of the hypothalamus-pituitary axis
Child terms with annotated genes: Absent pituitary stalk (3); Interrupted pituitary stalk (1)
